Late-onset TK2-related mitochondrial DNA maintenance defect, myopathic form
Homo sapiens, Orphanet rare diseases and associated genes

Identifier: ORPHA:730746
Parent terms: is a TK2-related mitochondrial DNA maintenance defect, myopathic form

Associated genes (1):
- TK2 (thymidine kinase 2): disease-causing germline mutation(s), PMID:23230576
